microRNA set: extracellular structure organization (GO:0043062)
Species: Homo sapiens
Database: miEAA, GO Annotations indirect mature

microRNAs (51):
hsa-let-7b-5p, hsa-let-7c-5p, hsa-let-7d-5p, hsa-let-7f-5p, hsa-let-7g-5p, hsa-miR-101-3p, hsa-miR-128-3p, hsa-miR-1283, hsa-miR-130a-3p, hsa-miR-1343-3p, hsa-miR-135b-5p, hsa-miR-140-5p, hsa-miR-142-3p, hsa-miR-181a-5p, hsa-miR-181c-5p, hsa-miR-199a-5p, hsa-miR-202-5p, hsa-miR-204-3p, hsa-miR-204-5p, hsa-miR-20a-5p, hsa-miR-216a-3p, hsa-miR-27a-3p, hsa-miR-27b-3p, hsa-miR-3153, hsa-miR-3156-5p,
hsa-miR-3529-5p, hsa-miR-3681-3p, hsa-miR-376c-3p, hsa-miR-379-5p, hsa-miR-3927-3p, hsa-miR-4480, hsa-miR-4643, hsa-miR-4646-5p, hsa-miR-466, hsa-miR-4668-5p, hsa-miR-4789-3p, hsa-miR-490-3p, hsa-miR-6733-5p, hsa-miR-6739-5p, hsa-miR-6742-3p, hsa-miR-6783-3p, hsa-miR-6795-3p, hsa-miR-6826-3p, hsa-miR-6831-5p, hsa-miR-6852-5p, hsa-miR-6887-3p, hsa-miR-6888-3p, hsa-miR-8063, hsa-miR-8083, hsa-miR-939-3p,
hsa-miR-98-5p
